# ZKSCAN3 (zinc finger with KRAB and SCAN domains 3)

Organism: Homo sapiens
Source: ChEA3 tissue library, pancreas
Content: genes co-expressed with the factor in samples of this tissue

Co-expressed genes (300):
SLC27A5, SHISA9, RP11-169L17.3, GALR1, ABCA9, OR7E94P, RP11-9J18.1, SFTPB, INO80C, MGAT4C, IGFL4, TOGARAM2, KLRD1, GOLGA8R, CPN2, CYB5R5, AC008072.1, AKR1B15, RP11-455G16.1, FGF13, GOLGA6L22, SLCO1A2, HELB, CCDC125, HLA-L,
TEX9, KIAA2012, KCNV1, SIGLEC8, NTRK3, AL023806.1, ZNF519, ZC3H11D, ERVW-1, CYP4A11, PCDHA4, ZNF670-ZNF695, RP5-1000K24.2, CTCFL, RP11-402K9.1, APOL4, NOS2P3, KYNU, C12orf76, CFAP92, ZNF646P1, TPH2, KCNB1, UTS2B, ORC6,
RP11-307A17.2, SLC22A25, RP11-114H7.2, SULT1C5P, STK33, FOXD4L5, DMRTC2, PPP1R26P2, ABCD1P2, POU2AF1, GRIN2B, SLC14A2, SPATA31B1P, DNAAF4, MTRFR, SLC2A5, ZNF200, RDH16, OLA1P3, PATE4, NEGR1, CDH8, B4GALNT2, RP11-124L9.2, FAM90A2P,
ALG11, RGR, CCDC144NL, CHP2, HTRA4, KLF8, HNRNPA1P54, USP6, PRR20A, PRR20B, PRR20D, PRR20E, ZNF562, RP11-104C4.2, CECR7, WTIP, TTC34, ANKRD20A19P, OR9G3P, CYB5R4, SPATA31A3, POLR1HASP, SHC4, RP11-726G1.1, PCSK5,
ZNF788P, KATNAL2, FAM221A, RP11-12A20.6, CSPG4P12, LINC00680, CT476828.21, CT476828.5, SPATA31D2P, PRR20C, ANTXRL, TUBB8, ACBD7, GADL1, CA5A, SPATA31E2P, C2CD3, RP5-1063M23.3, MYCLP2, DNAH11, GLIPR1L2, MYORG, ACSM2A, MTND2P20, RARRES2P7,
OR11A1, CFAP69, FPGT-TNNI3K, CLUHP11, ABCA6, USP17L2, SLC6A10P, EPS15P1, MCF2L2, ROCK1P1, REXO1L6P, PDZD9, AC136616.1, RPL3L, PARP15, TCP10L3, MPP4, KLHL33, CMSS1, USP17L15, CAPS2, USP17L23, RP11-432M8.5, TMC2, MTO1,
EFCAB12, LECT2, SLC29A4P2, WDPCP, CCDC122, ABCC11, PPP5D1P, SPATA31A1, ZNF470, C4BPB, ZAN, CACNB4, GYG2P1, SPATA31E1, ZNF445, NPAP1P4, DLGAP2, SPATA31D3, SMAD2, SMG1P7, TPCN2, LILRB5, ANKLE1, FTO, HERC2P4,
LMAN1L, RPL23AP82, CLN5, KCNA1, DYNAP, RP11-452D2.2, PRDM7, RP11-10O17.1, REXO1L1P, CYP4F8, KIR3DX1, RP13-580B18.2, GSTM2, FAM169BP, GSTO2, DNM1P51, RP11-332P22.2, GOLGA2P11, CASP10, BPIFA3, COL20A1, PLA2G4D, L2HGDH, ADH4, TBC1D29P,
CYP2E1, RP11-822E23.6, XKR4, MRPS5, SAG, SPATA31D5P, NUP210P1, ACSM2B, FAM166AP6, TTC24, MTCO1P9, KIN, TAF1L, KRT42P, RP11-395L14.13, SLC7A15P, SPATA31A7, C12orf60, ACSM5P1, CDKL5, RP11-74M13.4, KHDC1, OR10U1P, SUCLG2P4, TTC7B,
AC008132.13, NXNL2, RP11-231I13.2, WDR89, CYP2G2P, DNM1P34, RP11-1212A22.7, ABCA13, CT476828.20, BX004987.1, CHRNA7, AC136352.1, USP17L7, TUBB8P5, ACOT11, ROPN1, TBC1D3P5, POTEC, UBQLN3, CCDC27, CTD-2535P7.2, SPMIP8, ACTRT1, DUX4L34, RP11-646I6.3,
MED9, ARHGAP22, MED15P7, RYR3, GRM6, SERPINA13P, RP11-153M7.3, DDHD1, SYNPO2L, FAM47DP, TPD52L1, RP11-548K12.5, SRARP, MYO15A, MYH13, RP1-274L7.4, CHAT, AGBL1, NOBOX, TIGD1, DCDC1, CICP11, GLDCP1, AC105342.1, PPIP5K2,
PTPRVP, ASB3, RPS6KA5, TVP23A, ST8SIA5, SLC24A4, C4orf36, KCNJ15, PES1P1, ARHGAP28, ZNF19, VNN3P, IRX6, SPATA31A6, GPR26, CNGB1, GJA8, SIGLEC21P, ZBTB8B, RP11-536C10.21, PRDM13, DNAJB8, CLUHP5, OR4A21P, MUC7
